negative regulation of peptidyl-serine phosphorylation (GO:0033137)
Mus musculus, miEAA, GO Annotations mature

microRNAs (1):
mmu-miR-467b-5p
